Organism: Homo sapiens
Source: DisGeNET, all sources
Class: Neoplastic Process

Score below 0.1, mostly text-mined (14):
- GH1 (growth hormone 1)
- AIP (AHR interacting HSP90 co-chaperone)
- ARG2 (arginase 2)
- CDKN2A (cyclin dependent kinase inhibitor 2A)
- FLNA (filamin A)
- GHRH (growth hormone releasing hormone)
- GNAS (GNAS complex locus)
- PLAGL1 (PLAG1 like zinc finger 1)
- PRKAR1A (protein kinase cAMP-dependent type I regulatory subunit alpha)
- SST (somatostatin)
- SSTR5 (somatostatin receptor 5)
- STAT3 (signal transducer and activator of transcription 3)
- SCG2 (secretogranin II)
- ZACN (zinc activated ion channel)

Disease: Growth Hormone-Producing Pituitary Gland Neoplasm
UMLS: C0278864
